Organism: Homo sapiens
Source: Enrichr library Rummagene signatures
Set type: gene sets mined from supplementary tables of open-access papers
Resource: https://rummagene.com/

Labelled down (21):
PGPEP1 BCAS1 EEF1A1 TLE4 TGFB3 RAB40B ZNF423 CWC27 TBXA2R MYT1 ANP32A RBBP6 AMZ2 RAB40AL SNX6 AKAP13 RAB40A EEF1A1P5 CX3CR1 CDC42BPA ANP32CP

Gene list: PMC3515772-11481 2012 9409 MOESM1 ESM.xls-ART-HAND Vs MS-Down-regulated Genes In ART-HAND And MS
Study: PMC3515772
